# proptosis

Organism: Homo sapiens
Source: Harmonizome dataset HPO Gene-Disease Associations
Set type: phenotype
Association: gene-phenotype associations by mapping disease genes to disease phenotypes
Measurement: association by data aggregation

An eye disease that is characterized by a bulging of the eye anteriorly out of the orbit. (Human Disease Ontology, DOID_9370)

Genes (131):
ASXL1, THRB, CREBBP, H19, CDK5RAP2, NFIX, COL11A1, FANCM, A2ML1, FOXC1, LMNA, SLX4, GDF1, COL1A1, FGFR2, POLD1, LRP4, PTEN, WNT5A, GATA4, DHCR7, CITED2, FGFR1, TCF12, MMP2,
B4GALT7, CTSK, SKI, JAG1, POR, PSAT1, HLA-DPB1, TGFBR1, SH3BP2, SKIC3, FANCC, FGFR3, TBX1, BRCA2, SOST, ZFPM2, PEPD, AKT1, DDR2, BRIP1, SLC29A3, ABCA12, ESCO2, INSR, PLOD3,
NKX2-5, B3GALT6, ROR2, PALB2, FANCG, NAA10, COL2A1, CDKN1C, FLNA, TGFB3, GATA6, FANCL, FANCF, PTPN22, PRTN3, SLC39A13, ADAMTS10, FANCD2, ATXN3, CANT1, KCNQ1OT1, PTPN11, MAFB, ALPL, COL11A2,
GJA5, NSD2, DOK7, SETBP1, PTCH1, FANCA, RNU4ATAC, SOX9, RAD51C, PHGDH, CLP1, RAPSN, P3H1, ITCH, ERF, COL3A1, SERPINH1, LETM1, ERCC4, FANCE, BPNT2, RECQL4, LRP2, NIPBL, TCTN3,
FBN1, GATA5, TGFB1, SOS1, KRAS, MYD88, PTH1R, XYLT1, BRAF, BANF1, NELFA, SLC16A2, FIG4, NSD1, NDE1, NBAS, TWIST1, ZMPSTE24, CRTAP, NRAS, SH3PXD2B, KAT6B, FAM20C, CTLA4, RAF1,
FLNB, EFEMP2, TGFBR2, FANCB, RIT1, FANCI

Link: http://compbio.charite.de/hpoweb/showterm?id=HP:0000520
